# pneumocystosis

Organism: Rattus norvegicus
Source: Alliance of Genome Resources disease annotations
Evidence codes: IEA electronic annotation; IEP expression pattern

An opportunistic mycosis that is located in lungs, but can also occur in eyes, ears, skin, thyroid, pituitary, palate, parathyroid, esophagus, pleura, heart, liver, spleen, small intestine, adrenals, kidneys, bone marrow, and lymph nodes, has material basis in Pneumocystis jirovecii that effects interstitial and alveolar tissues and has symptom nonproductive cough, has symptom shortness of breath, and has symptom fever.

Associated genes (8):
- Azin1 (antizyme inhibitor 1): marker, IEP PMID:19158080
- C3 (complement C3): marker, IEP PMID:17169032
- Ccl12 (C-C motif chemokine ligand 12): marker via orthology, IEA based on CCL2 (Hsa)
- Ccl2 (C-C motif chemokine ligand 2): marker via orthology, IEA based on CCL2 (Hsa)
- Csf2 (colony stimulating factor 2): marker, IEP PMID:19487471
- Muc1 (mucin 1, cell surface associated): marker via orthology, IEA based on MUC1 (Hsa)
- Nos2 (nitric oxide synthase 2): marker, IEP PMID:20377877; IEP PMID:20558778
- RT1-Bb (RT1 class II, locus Bb): marker, IEP PMID:20377877

Identifier: DOID:11339
Synonyms: Pneumocystis carinii Pneumonia; Pneumocystis jirovecii pneumonia; Pneumocystis pneumonia; Pneumocystis Pneumonias; Pneumocystoses; Pneumocystosis pneumonia
Parent terms: is a opportunistic mycosis; is a pneumonia; is a Fungal Lung Diseases; is a Pneumocystis Infections
